GO Biological Process Annotations 2025
Organism: Homo sapiens
Source: Harmonizome
curated annotations of genes with biological processes

endosome membrane tubulation: CORO1C, TMCC1
purine nucleoside monophosphate biosynthetic process: GART, GMPS, PFAS
  The chemical reactions and pathways resulting in the formation of purine nucleoside monophosphate, a compound consisting of a purine base linked to a ribose or deoxyribose sugar esterified with phosphate on the sugar. (Gene Ontology, GO_0009127)
negative regulation of metanephros development: ADIPOQ
  Any process that decreases the rate, frequency or extent of metanephros development. Metanephros development is the process whose specific outcome is the progression of the metanephros over time, from its formation to the mature structure. The metanephros is an organ that filters the blood and excretes the end products of body metabolism in the form of urine. (Gene Ontology, GO_0072217)
3'-phosphoadenosine 5'-phosphosulfate biosynthetic process: PAPSS1, PAPSS2
  The chemical reactions and pathways resulting in the formation of 3'-phosphoadenosine 5'-phosphosulfate, a naturally occurring mixed anhydride. It is an intermediate in the formation of a variety of sulfo compounds in biological systems. (Gene Ontology, GO_0050428)
metanephric interstitial fibroblast development: OSR1
  The process whose specific outcome is the progression of a metanephric interstitial fibroblast over time, from its formation to the mature structure. (Gene Ontology, GO_0072259)
positive regulation of cardiac conduction: TBX5
peptidyl-glutamine modification: IVL, NAA20, QPCT, QPCTL
  The modification of peptidyl-glutamine. (Gene Ontology, GO_0018199)
cellular response to bile acid: ABCB4, DGKQ, GPBAR1, NR1H4
  Any process that results in a change in state or activity of a cell (in terms of movement, secretion, enzyme production, gene expression, etc.) as a result of a bile acid stimulus. (Gene Ontology, GO_1903413)
purine deoxyribonucleotide salvage: DGUOK
negative regulation of mononuclear cell proliferation: CSRP1, LILRB1, SLCO1B1, SOX11
  Any process that stops, prevents, or reduces the frequency, rate or extent of mononuclear cell proliferation. (Gene Ontology, GO_0032945)
osteoclast proliferation: NPRL3
  The multiplication or reproduction of osteoclasts, resulting in the expansion of an osteoclast cell population. An osteoclast is a specialized phagocytic cell associated with the absorption and removal of the mineralized matrix of bone tissue, which typically differentiates from monocytes. (Gene Ontology, GO_0002158)
regulation of catalase activity: SIRT3
choline metabolic process: ALDH7A1, BCHE, CHDH, DMGDH, ENPP6, SLC44A1
  The chemical reactions and pathways involving choline (2-hydroxyethyltrimethylammonium), an amino alcohol that occurs widely in living organisms as a constituent of certain types of phospholipids and in the neurotransmitter acetylcholine. (Gene Ontology, GO_0019695)
negative regulation of phospholipid metabolic process: ABCA2
  Any process that stops, prevents or reduces the frequency, rate or extent of phospholipid metabolic process. (Gene Ontology, GO_1903726)
negative regulation of synaptic vesicle clustering: PTEN
  Any process that stops, prevents or reduces the frequency, rate or extent of synaptic vesicle clustering. (Gene Ontology, GO_2000808)
myosin filament disassembly: EEF2K
detection of light stimulus: GRM6, OPN3
  The series of events in which a light stimulus (in the form of photons) is received and converted into a molecular signal. (Gene Ontology, GO_0009583)
positive regulation of hair follicle development: FST, NUMA1
  Any process that activates or increases the frequency, rate or extent of hair follicle development. (Gene Ontology, GO_0051798)
cellular response to interleukin-11: SBNO2
articular cartilage development: EPYC, OGN, OPTC
pyrimidine-containing compound salvage: CDA, TK2, UCKL1
  Any process that generates a pyrimidine-containing compound, any nucleobase, nucleoside, nucleotide or nucleic acid that contains a pyrimidine base, from derivatives of them without de novo synthesis. (Gene Ontology, GO_0008655)
galactosylceramide catabolic process: GALC, GBA3
  The chemical reactions and pathways resulting in the breakdown of galactosylceramides, any compound formed by the replacement of the glycosidic hydroxyl group of a cyclic form of galactose by a ceramide group. (Gene Ontology, GO_0006683)
phagosome-lysosome docking: CLN3
regulation of hormone metabolic process: FFAR3, GNB3, STC2, STUB1, TCF7L2
  Any process that modulates the frequency, rate or extent of the chemical reactions and pathways involving any hormone. (Gene Ontology, GO_0032350)
farnesyl diphosphate biosynthetic process, mevalonate pathway: HMGCS1, HMGCS2
7-methylguanosine RNA capping: CMTR1, CMTR2, NCBP1, RAMAC, RNGTT, RNMT
  The sequence of enzymatic reactions by which the 5' cap structure, an inverted 7-methylguanosine linked via a 5'-5' triphosphate bridge (m7G(5')ppp(5')X) to the first transcribed residue, is added to a nascent transcript. (Gene Ontology, GO_0009452)
pancreatic A cell development: PAX6
  The process whose specific outcome is the progression of a pancreatic A cell over time, from its formation to the mature structure. A pancreatic A cell is a cell in the pancreas that secretes glucagon. (Gene Ontology, GO_0003322)
vasopressin secretion: ECRG4, TOR2A
  The regulated release of vasopressin from secretory granules into the blood. (Gene Ontology, GO_0030103)
tricuspid valve formation: ZFPM1
  The developmental process pertaining to the initial formation of the tricuspid valve from unspecified parts. This process begins with the specific processes that contribute to the appearance of the discrete structure and ends when the structural rudiment is recognizable. (Gene Ontology, GO_0003195)
pyrimidine-containing compound biosynthetic process: CDA, CTPS1, CTPS2, PRPS1L1, SLC4A7, UMPS
  The chemical reactions and pathways resulting in the formation of a pyrimidine-containing compound, i.e. any compound that contains pyrimidine or a formal derivative thereof. (Gene Ontology, GO_0072528)
